cell surface furrow
Homo sapiens, Harmonizome dataset COMPARTMENTS Text-mining Protein Localization Evidence Scores

A furrow that may be found on the cell surface. Examples are the cleavage furrow observed during cytokinesis in animal cells, and the cingulum and sulcus found in some dinoflagellates. (Gene Ontology, GO_0097610)

Set type: cellular component
Association: protein-cellular component associations from automated text-mining of biomedical literature
Measurement: association by text-mining

Genes (176):
ANLN, ECT2, RACGAP1, SEPTIN5, PLEKHG6, KIF23, AURKB, KIF20A, INCENP, KIF14, PSTPIP1, PLK1, RDX, KIF12, PRC1, MYL12A, CEP126, SEPTIN2, MSN, EZR, CDK1, KRT4, FMN1, RAB11FIP3, NUDC,
SEPTIN1, URB2, LIMA1, ARF6, ALKBH4, PITPNM1, DIAPH3, ARHGAP35, STARD9, TNFAIP1, KIF20B, CEP55, SMR3B, MASTL, MOB1B, SVIL, FSCN1, ARHGAP1, MYLK, SPIRE1, HMCN1, TUBA1A, NANOS1, KIF2B, MOB1A,
PTPN18, STRN4, SPIRE2, UNC45A, KLHL2, LIMK2, PPME1, IFT27, ITPR3, LIMK1, LCMT1, CSPP1, MIF4GD, ITPR1, MARK2, MELK, FYN, STK24, DES, KIF2C, IFT46, FSCN3, EXOC2, PFN2, FSCN2,
DCTN1, TUBD1, PPP1CC, PFN1, ALMS1, BAIAP2L1, BDP1, ACKR5, SKA3, WDR62, CAMLG, ARHGAP18, SH3PXD2A, STARD13, PTPA, KIF4A, EXOC7, PPP1R1A, TUBE1, LGALS13, RAB11FIP1, CDC42, KIFC3, IQGAP2, PI4KB,
VILL, B3GALT4, TMSB4X, CD2AP, SEPTIN3, PARD3, RAB21, SEPTIN7, NCBP1, GFAP, INSC, PKP4, RAC3, RAC1, PFN4, DDX4, ARVCF, FLNA, CENPS, WDR1, RND2, SPTBN2, MYO1A, MINK1, NUMA1,
CRMP1, SRI, CCNB1, RAB11A, ABL2, STK25, FMN2, KIF15, STIL, PLS1, DNM2, ODF2, EXOC5, SSH1, ARF4, OCA2, RTKN, RACK1, CLIP1, ARPC3, SPN, DCXR, AXIN1, CTNND2, DAZL,
PICALM, MYH9, SLC25A16, CETN1, MYO6, ARF5, PPP6C, PPP3CC, AMPH, VPS72, PPP5C, SERPINA4, PPP2CB, GYPE, SEPTIN6, KIF2A, CDC6, PPP3CB, PPEF1, HAX1, PPP3CA, CDH1, NUF2, MYH10, SRC,
PPP1CB
